Organism: Mus musculus
Source: Gene Ontology annotations
Aspect: biological process
Further genes annotated only to more specific terms: 341
Evidence codes: IBA biological aspect of ancestor; IDA direct assay; IEA electronic annotation; IMP mutant phenotype; ISO sequence orthology; ISS sequence or structural similarity

Genes annotated directly (15):
- Nmt1 (N-myristoyltransferase 1): involved in, IBA; IEA; ISO
- Hps6 (HPS6, biogenesis of lysosomal organelles complex 2 subunit 3): involved in, IBA; IEA; ISO
- Jsrp1 (junctional sarcoplasmic reticulum protein 1): acts upstream of or within, IMP PMID:16638807
- Fermt2 (fermitin family member 2): involved in, IMP PMID:18483218
- Lamtor1 (late endosomal/lysosomal adaptor, MAPK and MTOR activator 1): involved in, IDA PMID:30020076; IEA; ISO
- Ager (advanced glycosylation end product-specific receptor): acts upstream of or within, IMP PMID:18323529
- Bloc1s6 (biogenesis of lysosomal organelles complex-1, subunit 6, pallidin): involved in, IMP (occurs in microvesicle; has input Vamp7) PMID:16760431
- Cln3 (CLN3 lysosomal/endosomal transmembrane protein, battenin): acts upstream of or within, IMP PMID:24792215
- Large1 (LARGE xylosyl- and glucuronyltransferase 1): acts upstream of or within, IMP PMID:17803675
- Pacsin1 (protein kinase C and casein kinase substrate in neurons 1): involved in, IMP PMID:21926968
- Ap3d1 (adaptor-related protein complex 3, delta 1 subunit): involved in, IMP (occurs in microvesicle; has input Vamp7) PMID:16760431; IMP (occurs in microvesicle; has input Slc30a3; has input Bloc1s6; has input Dtnbp1) PMID:16760431; IEA; ISO
- Capn3 (calpain 3): involved in, IMP (has input Aldoa; occurs in skeletal muscle fiber triad) PMID:18676612
- Ap3b1 (adaptor-related protein complex 3, beta 1 subunit): involved in, IMP (occurs in microvesicle; has input Vamp7) PMID:16760431
- Crk (Crk proto-oncogene, adaptor protein): involved in, ISO; IEA
- Stx1a (syntaxin 1A (brain)): involved in, ISO; IEA

Genes annotated directly: involved in, IEA; ISO (6):
- Hgs (HGF-regulated tyrosine kinase substrate)
- Cpe (carboxypeptidase E)
- Rab38 (RAB38, member RAS oncogene family)
- Ano1 (anoctamin 1, calcium activated chloride channel)
- Abhd17a (abhydrolase domain containing 17A)
- Prkaa1 (protein kinase, AMP-activated, alpha 1 catalytic subunit)

Genes annotated directly: involved in, ISO (4):
- Tiam1 (T cell lymphoma invasion and metastasis 1)
- Stx1b (syntaxin 1B)
- Rab29 (RAB29, member RAS oncogene family)
- Rab32 (RAB32, member RAS oncogene family)

Genes annotated directly: involved in, IEA (5):
- Dlg4 (discs large MAGUK scaffold protein 4)
- Gga1 (golgi associated, gamma adaptin ear containing, ARF binding protein 1)
- Itgb1bp1 (integrin beta 1 binding protein 1)
- Nrxn3 (neurexin III)
- Wdr19 (WD repeat domain 19)

Genes annotated directly: involved in, IBA (6):
Nmt2, Tm9sf1, Tm9sf2, Tm9sf3, Tm9sf4, Tm9sf5

Genes annotated directly: involved in, ISS; IEA; ISO (4):
- Rraga (Ras-related GTP binding A)
- Rragc (Ras-related GTP binding C)
- Sh3pxd2b (SH3 and PX domains 2B)
- Zdhhc15 (zinc finger, DHHC domain containing 15)

GO term: protein localization to membrane
A process in which a protein is transported to, or maintained in, a specific location in a membrane.
Identifier: GO:0072657
Synonyms: protein localisation in membrane; protein localization in membrane
Parent terms: is a intracellular protein localization; is a localization within membrane
Child terms with annotated genes: protein localization to nuclear inner membrane (4); receptor clustering (64); protein import into peroxisome membrane (6); maintenance of protein location in membrane (3); protein localization to plasma membrane (217); guanylate kinase-associated protein clustering (2); postsynaptic density protein 95 clustering (7); neurotransmitter receptor transport to plasma membrane (24); protein localization to membrane raft (12); protein localization to Golgi membrane (6); protein localization to basolateral plasma membrane (2); protein localization to ciliary membrane (16); protein localization to postsynaptic membrane (51); protein localization to vacuolar membrane (2); protein localization to cleavage furrow (3); alpha helical protein insertion into mitochondrial outer membrane (3)
